protein lipoylation
Canis lupus familiaris, Gene Ontology annotations

The lipoylation of peptidyl-lysine to form peptidyl-N6-lipoyl-L-lysine.

Identifier: GO:0009249
Synonyms: peptidyl-lysine lipoylation; protein-lipoic acid cofactor linkage
Parent terms: is a peptidyl-lysine modification; is a protein maturation
Aspect: biological process
Evidence codes: IEA electronic annotation

Genes annotated directly: involved in, IEA (5):
LIPT1 LIPT2 GCSH LIAS A0A8I3S8Y2
